GO term: regulation of retinal ganglion cell axon guidance
Species: Homo sapiens
Database: Gene Ontology annotations
Description: Any process that modulates the frequency, rate, or extent of retinal ganglion cell axon guidance, the process in which the migration of an axon growth cone of a retinal ganglion cell (RGC) is directed to its target in the brain in response to a combination of attractive and repulsive cues.
Identifier: GO:0090259
Parent terms: is a regulation of axon guidance
Regulates: regulates retinal ganglion cell axon guidance
Child terms with annotated genes: negative regulation of retinal ganglion cell axon guidance (2); positive regulation of retinal ganglion cell axon guidance (1)
Aspect: biological process
Evidence codes: IEA electronic annotation; ISS sequence or structural similarity

Genes annotated directly (1):
- POU4F2 (POU class 4 homeobox 2): involved in, ISS; IEA

Further genes annotated to more specific terms (3):
ATOH7 PTPRO SLIT2
